microRNA set: PLEC
Species: Homo sapiens
Database: miEAA, miRTarBase mature

microRNAs (62):
hsa-miR-124-3p hsa-miR-1266-5p hsa-miR-127-5p hsa-miR-1293 hsa-miR-16-5p hsa-miR-1827 hsa-miR-1909-3p hsa-miR-3151-5p hsa-miR-3160-3p hsa-miR-3174 hsa-miR-323a-5p hsa-miR-328-5p hsa-miR-3612 hsa-miR-363-5p hsa-miR-3659 hsa-miR-3664-3p hsa-miR-3978 hsa-miR-4257 hsa-miR-4433a-3p hsa-miR-4433b-3p hsa-miR-4443 hsa-miR-4447 hsa-miR-4472 hsa-miR-4483 hsa-miR-4487
hsa-miR-4518 hsa-miR-4651 hsa-miR-4658 hsa-miR-4768-3p hsa-miR-491-5p hsa-miR-518a-5p hsa-miR-527 hsa-miR-558 hsa-miR-574-5p hsa-miR-608 hsa-miR-615-3p hsa-miR-650 hsa-miR-6722-3p hsa-miR-6742-5p hsa-miR-6745 hsa-miR-6752-5p hsa-miR-6782-5p hsa-miR-6790-5p hsa-miR-6795-5p hsa-miR-6796-5p hsa-miR-6804-5p hsa-miR-6808-5p hsa-miR-6835-3p hsa-miR-6842-5p hsa-miR-6847-5p
hsa-miR-6854-5p hsa-miR-6880-5p hsa-miR-6885-5p hsa-miR-6887-5p hsa-miR-6893-5p hsa-miR-7-5p hsa-miR-7109-5p hsa-miR-7110-5p hsa-miR-769-3p hsa-miR-7847-3p hsa-miR-875-3p hsa-miR-940
